microRNA set: positive regulation of cell growth involved in cardiac muscle cell development (GO:0061051)
Species: Mus musculus
Database: miEAA, GO Annotations mature

microRNAs (2):
mmu-miR-199a-5p, mmu-miR-208a-3p
